primary ciliary dyskinesia 52
Rattus norvegicus, Rat Genome Database disease ontology annotations

A primary ciliary dyskinesia characterized by laterality defects and mild respiratory symptoms due to subtle ciliary beating defects that has material basis in homozygous or compound heterozygous mutation in the DAW1 gene on chromosome 2q36.

Identifier: DOID:0070765
Synonyms: CILD52; DAW1-related disorder; primary ciliary dyskinesia 52, with or without situs invertus
Parent terms: is a autosomal recessive disease; is a primary ciliary dyskinesia
Evidence codes: ISO sequence orthology

Genes annotated directly (1):
- Daw1 (dynein assembly factor with WD repeats 1): ISO from OMIM; ISO from ClinVar PMID:25741868
